GO term: leukocyte migration involved in inflammatory response
Species: Sus scrofa
Database: Gene Ontology annotations
Description: The movement of a leukocyte within or between different tissues and organs of the body contributing to an inflammatory response.
Identifier: GO:0002523
Parent terms: is a leukocyte migration; part of inflammatory response
Child terms with annotated genes: leukocyte chemotaxis involved in inflammatory response (4)
Aspect: biological process
Evidence codes: IBA biological aspect of ancestor; IEA electronic annotation

Genes annotated directly (4):
- ALOX5 (arachidonate 5-lipoxygenase): involved in, IEA
- ELANE (elastase, neutrophil expressed): involved in, IBA
- S100A8 (S100 calcium binding protein A8): involved in, IBA; IEA
- S100A9 (S100 calcium binding protein A9): involved in, IBA

Further genes annotated to more specific terms (3):
- MDK (midkine)
- NINJ1 (ninjurin 1)
- PTN (pleiotrophin)
